# Mumps Virus Infection

Organism: Homo sapiens
Source: Harmonizome dataset DisGeNET Gene-Disease Associations
Set type: disease
Association: gene-disease associations curated from genetic association studies
Measurement: genetic association by data aggregation from genome-wide association and other genetic association studies

Genes (8):
STAT1, IFNA13, HSPB3, HSPB1, MRC1, CXCL10, IFNA1, HSPB2

Link: https://www.disgenet.org/browser/0/1/0/C0858009
